Organism: Homo sapiens
Source: miEAA, miRPathDB GO Cellular component mature

microRNAs (4):
hsa-miR-103a-3p hsa-miR-107 hsa-miR-193b-3p hsa-miR-30a-5p

microRNA set: replisome
